# mmu-miR-129-2-3p

Organism: Mus musculus
Source: RegNetwork

Targets (365):
4931406H21Rik, Aars1, Ablim3, Acat3, Ache, Acly, Adamts13, Adra2c, AF529169, Aff1, AI464131, Aif1l, Aifm2, Alx1, Ankrd52, Apbb1, Arap2, Arhgap44, Arl2, Arl6, Arpc4, Arrb1, Asb7, Atad2b, Atp1a1,
Avpi1, Azin1, B3galt1, Bace1, BC005624, BC037034, BC089491, Bcl2l11, Bcl2l2, Bcl7a, Bean1, Bfsp1, Birc6, Bnip3l, Bsn, Bzw1, C1qa, Ca14, Ca7, Cacna1d, Cacna1e, Cacna1i, Cacnb4, Cadm3, Caln1,
Camk2b, Camkk2, Camsap2, Capza3, Cbx6, Ccdc28a, Ccl25, Ccng2, Ccp110, Cdc23, Cdh22, Cdr2l, Cds2, Celf2, Celf3, Cemip2, Cenpb, Cep20, Cfap20dc, Ciao2b, Clip1, Cnot3, Cnot9, Cntnap1, Creb1,
Creb5, Crtc2, Cryab, Csrp1, Ctdnep1, Cxxc5, Dcaf10, Dcun1d3, Dedd, Dedd2, Dgki, Dio3, Dipk1a, Dmxl1, Dnajb5, Dnajc14, Dnmt3a, Dnmt3b, Dok4, Dolpp1, Dpysl2, Drd5, Dusp2, Dyrk3, E2f5,
Efna1, Efna3, Egln1, Egln3, Eif4g1, Erg28, Etl4, Etv5, Fam220a, Fbrs, Fbxl20, Fmnl2, Fnbp1l, Fndc5, Frmd3, Fryl, Fshr, Fubp1, Furin, Fut8, Gabra1, Gadl1, Gcc1, Gdf5, Gem,
Gfod1, Gli1, Gm527, Gmfb, Gna13, Gnai2, Gnaq, Gpm6b, Gpr12, Grn, H3f3b, Has3, Hectd1, Hey1, Hic2, Hmgxb4, Hnrnpa3, Homer2, Hoxa10, Hoxb8, Hoxc5, Hrk, Hs3st2, Hsph1, Ift122,
Ift81, Il2, Itpa, Itsn2, Jph4, Kcnc3, Kdm3b, Klhdc3, Klhl13, Klhl9, Kmt2a, Krt79, Large1, Larp6, Lcn10, Lhfp, Lhfpl2, Lin7a, Lmbrd1, Lrp4, Lrrn2, Mad2l2, Map2k4, Map3k1, Map3k3,
Mapk1, Mapk10, Mapk7, Mapkbp1, Mapt, Marchf9, Mark2, Med1, Mef2a, Memo1, Mettl14, Mical1, Mif4gd, Mllt6, Mlxipl, Mpzl1, Msl1, Mtmr10, Mxd1, Mycl, Myo18a, N4bp1, Nalf1, Neurl4, Nfat5,
Nfe2l1, Ngef, Nmnat2, Nptn, Nr3c1, Nr6a1, Nrp1, Nsd1, Ntm, Nudc, Nudt13, Numbl, Nup98, Nxf1, Nyap1, Olig3, Osbp2, Pag1, Pask, Patz1, Pdzk1, Peli2, Perp, Phf21a, Phf7,
Pick1, Pigf, Pim2, Pkia, Plac1, Plaur, Plcb2, Plxnc1, Pnisr, Pom121, Ppp1r14c, Ppp2r1a, Ppp4r1, Prep, Procr, Prx, Ptpn20, Pwwp2a, Qtman, Rab11fip4, Rab24, Rab31, Rab3il1, Rab43, Rab5b,
Rab8b, Rabl3, Rad54l, Ralgapb, Rb1, Rc3h2, Rcan2, Rchy1, Reep1, Rem2, Rfx7, Rhbdl3, Rhobtb1, Rhou, Rictor, Rims3, Rnf10, Rnf183, Rnf34, Robo1, Ror2, Rpp25l, Rsrp1, Rtkn2, Scn3b,
Scn8a, Sec24c, Sec63, Selenoi, Sema3f, Sema4c, Sema6b, Senp1, Sh2b1, Sh3bp5, Shisa6, Slain2, Slc24a2, Slc27a2, Slc29a1, Slc29a3, Slc39a1, Slitrk3, Slitrk5, Smad3, Smo, Snx6, Son, Sort1, Sox2,
Spata2, Spcs3, Spry4, Srgap2, Ssh3, Sspn, St6galnac6, St8sia4, Stk4, Stradb, Strn3, Stt3b, Supt16, Syt4, Szrd1, Taf3, Tamalin, Tanc2, Taok2, Tbc1d22b, Tbc1d31, Tbx20, Tceanc2, Tcf23, Tdrd3,
Tent5c, Tet3, Tfap2b, Tfcp2l1, Tiam1, Tlcd5, Tm9sf3, Tmem100, Tmem230, Tmem260, Tmem33, Tmem64, Tnrc6b, Tpm2, Trafd1, Trib1, Trpm3, Tulp1, Txlng, Ubr7, Unk, Usp25, Usp39, Usp4, Vamp5,
Wbp1, Wnk1, Yes1, Ylpm1, Zbtb34, Zfp108, Zfp335, Zfp428, Zfp474, Zfp622, Zfp652, Zfp704, Zfp711, Zmat1, Zswim3
